OCLACITINIB
Homo sapiens, Probes & Drugs

Targets (4):
- JAK1 (Janus kinase 1): inhibitor; biochemical pActivity 8.02
- JAK2 (Janus kinase 2): inhibitor; biochemical pActivity 7.76
- JAK3 (Janus kinase 3): inhibitor; biochemical pActivity 7.02
- TYK2 (tyrosine kinase 2): inhibitor; biochemical pActivity 7.12
